Organism: Mus musculus
Source: miEAA, NPInter mature

microRNAs (6):
- mmu-miR-204-5p
- mmu-miR-211-5p
- mmu-miR-22-3p
- mmu-miR-423-3p
- mmu-miR-670-3p
- mmu-miR-7670-3p

microRNA set: NONMMUG013050
